# Sc4mol

Organism: Mus musculus
Source: miEAA, miRTarBase mature

microRNAs (2):
mmu-miR-181b-5p mmu-miR-297a-5p
